Compound: ROSIGLITAZONE MALEATE
Species: Homo sapiens
Database: DGIdb

Targets (4):
- NFE2L2 (NFE2 like bZIP transcription factor 2): DTC
- PPARD (peroxisome proliferator activated receptor delta): DTC
- PPARG (peroxisome proliferator activated receptor gamma): agonist; ChEMBL
- UCP2 (uncoupling protein 2): NCI
